Organism: Sus scrofa
Source: Gene Ontology annotations
Aspect: biological process
Evidence codes: IBA biological aspect of ancestor

Genes annotated directly (2):
- ARHGAP1 (Rho GTPase activating protein 1): involved in, IBA
- ARHGAP8 (Rho GTPase activating protein 8): involved in, IBA

GO term: negative regulation of endocytic recycling
Any process that stops, prevents or reduces the frequency, rate or extent of endocytic recycling.
Identifier: GO:2001136
Parent terms: is a negative regulation of intracellular transport; is a regulation of endocytic recycling
Regulates: negatively regulates endocytic recycling
